Organism: Mus musculus
Source: Mouse Genome Informatics, Mammalian Phenotype annotations of single-gene genotypes

Genes whose perturbation gives this phenotype (2):
- Mirc13: Mirc13<tm1Biat>/Mirc13<tm1Biat> PMID:25985365
- Pdx1 (pancreatic and duodenal homeobox 1): Pdx1<tm1Ted>/Pdx1<+> PMID:12697734

Further genes annotated to more specific terms (9):
Aldh1b1 Alx3 Bad Col5a3 Sec61a1 Tgfbi Trib3 Uox Upk1a

Phenotype: abnormal pancreatic beta cell apoptosis
change in the timing or the number of pancreatic beta cells undergoing programmed cell death
Identifier: MP:0014116
Parent terms: is a abnormal pancreatic beta cell physiology; is a abnormal pancreatic islet cell apoptosis
Child terms with annotated genes: increased pancreatic beta cell apoptosis (9); decreased pancreatic beta cell apoptosis (1)
